MP_ABNORMAL_URINATION
Mus musculus, MSigDB 2026.2.Mm, Mammalian Phenotype Ontology

anomaly in the process in which parasympathetic nerves stimulate the bladder wall muscle to contract resulting in the expulsion of urine from the body

Exact source: MP:0001756

Members (144):
Ace, Actg2, Adamts1, Adcy6, Adm, Afmid, Aga, Agt, Agtr1a, Agtrap, Akr1b1, Aldh2, Aplnr, Aprt, Aqp2, Aqp3, Arhgdia, Asah1, Atp6ap2, Atp6v0a4, Avp, Avpr2, Bbs10, Bcat2, Braf,
Bsnd, Cd63, Cdk4, Cep290, Chrna3, Cisd2, Clcn5, Clcnka, Clcnkb, Cldn2, Cln3, Cltrn, Col4a1, Col4a3, Col4a4, Coro1c, Ctsa, Cybb, Cyp11b2, Cyp4a10, Drd2, Drd3, Dst, F2r, Fbn1,
Fxyd4, Gcg, Gdf15, Glis2, Gm26330, Gpr4, Grn, Hgsnat, Hnf1a, Hprt1, Hpse2, Hsd11b2, Hsf2bp, Htr3a, Id2, Ilk, Ins2, Insl5, Irs2, Kcnj1, Kcnj10, Kcnk1, Kcnma1, Kctd1, Lep,
Lepr, Lin7c, Mafb, Magi2, Mas1, Mmp17, Mmut, Mocs2, Mpv17, Mtss1, Myh11, Naglu, Ncoa3, Nedd4l, Neu1, Nlrp6, Nmnat2, Nphp1, Npr3, Oit3, Pcca, Phex, Pi4k2a, Pik3c2a, Plxnb2,
Podxl, Pou3f3, Psap, Ptger1, Ptprc, Pttg1, Ren1, Scarb2, Scd1, Scnn1g, Sctr, Scube3, Slc12a1, Slc12a3, Slc14a1, Slc14a2, Slc16a10, Slc26a7, Slc2a9, Slc38a2, Slc3a1, Slc4a1, Slc4a11, Slc4a5, Slc5a2,
Tac1, Tfcp2l1, Tgfb1, Thra, Trpv1, Trpv4, Trpv5, Umod, Uox, Upk2, Upk3a, Vav2, Vav3, Vdr, Wnk1, Wnk4, Wnt3a, Wwtr1, Zscan10
